GO term: tRNA aminoacylation for protein translation
Species: Macaca mulatta
Database: Gene Ontology annotations
Description: The synthesis of aminoacyl tRNA by the formation of an ester bond between the 3'-hydroxyl group of the most 3' adenosine of the tRNA and the alpha carboxylic acid group of an amino acid, to be used in ribosome-mediated polypeptide synthesis.
Identifier: GO:0006418
Parent terms: is a tRNA aminoacylation; part of translation
Child terms with annotated genes: alanyl-tRNA aminoacylation (2); arginyl-tRNA aminoacylation (1); asparaginyl-tRNA aminoacylation (2); aspartyl-tRNA aminoacylation (1); cysteinyl-tRNA aminoacylation (2); glutamyl-tRNA aminoacylation (2); glutaminyl-tRNA aminoacylation (2); histidyl-tRNA aminoacylation (1); isoleucyl-tRNA aminoacylation (1); leucyl-tRNA aminoacylation (2); lysyl-tRNA aminoacylation (1); methionyl-tRNA aminoacylation (2); phenylalanyl-tRNA aminoacylation (3); prolyl-tRNA aminoacylation (1); seryl-tRNA aminoacylation (1); threonyl-tRNA aminoacylation (1); tryptophanyl-tRNA aminoacylation (1); tyrosyl-tRNA aminoacylation (2); tRNA aminoacylation for mitochondrial protein translation (4)
Aspect: biological process
Evidence codes: IBA biological aspect of ancestor; IEA electronic annotation

Genes annotated directly (1):
- AIMP1 (aminoacyl tRNA synthetase complex interacting multifunctional protein 1): involved in, IBA

Genes annotated directly: involved in, IEA (36):
TARS2, NARS2, TARS3, GARS1, RARS2, MARS1, PARS2, MARS2, TARS1, LARS1, CARS1, DALRD3, SARS2, HARS2, QARS1, EARS2, YARS2, LARS2, FARSB, IARS2, NARS1, DARS2, WARS1, AARS1, VARS2,
YARS1, RARS1, VARS1, WARS2, KARS1, DARS1, EPRS1, IARS1, HARS1, SARS1, CARS2

Further genes annotated to more specific terms (3):
- FARSA (phenylalanyl-tRNA synthetase subunit alpha)
- FARS2 (phenylalanyl-tRNA synthetase 2, mitochondrial)
- AARS2 (alanyl-tRNA synthetase 2, mitochondrial)
